Compound: bisindolylmaleimide i
Species: Homo sapiens
Database: DSigDB
Evidence: ChEMBL activity

Targets (6):
- CYP3A4 (cytochrome P450 family 3 subfamily A member 4): AC50 12589.2 nM; Potency 12589.3 nM
- CYP1A2 (cytochrome P450 family 1 subfamily A member 2): AC50 7943.28 nM
- EHMT2 (euchromatic histone lysine methyltransferase 2): Potency 17782.8 nM; Potency 14125.4 nM
- MAPT (microtubule associated protein tau): Potency 28183.8 nM; Potency 12589.3 nM; Potency 19952.6 nM
- RECQL (RecQ like helicase): Potency 28183.8 nM
- MAPK1 (mitogen-activated protein kinase 1): Potency 794.3 nM; Potency 1258.9 nM
